Organism: Homo sapiens
Source: DSigDB
Evidence: ChEMBL activity

Targets (1):
- CYP3A4 (cytochrome P450 family 3 subfamily A member 4): Potency 10000.0 nM; AC50 10000.0 nM

Compound: isradipine
